granulosa cell
Danio rerio, Alliance of Genome Resources curated wild-type expression

A supporting cell for the developing female gamete in the ovary of mammals. They develop from the coelomic epithelial cells of the gonadal ridge. Granulosa cells form a single layer around the mammalian oocyte in the primordial ovarian follicle and advance to form a multilayered cumulus oophorus surrounding the ovum in the Graafian follicle. The major functions of granulosa cells include the production of steroids and LH receptors.

Identifier: ZFA:0009227
Synonyms: granulosa cells
Parent terms: is a steroid hormone secreting cell
Aspect: zebrafish anatomy

Genes expressed here (10):
- nr5a1a (nuclear receptor subfamily 5, group A, member 1a): (Adult, RNA in situ) PMID:31399485
- slc39a9 (solute carrier family 39 member 9): (Adult, RT-PCR) PMID:32973303
- gata4 (GATA binding protein 4): (Adult, RNA in situ) PMID:31399485; (Adult, RNA in situ) PMID:28856758
- rspo1 (R-spondin 1): (Adult, RNA in situ) PMID:20349143
- cyp11a1.2 (cytochrome P450 family 11 subfamily A member 1, tandem duplicate 2): (Adult, RNA in situ) PMID:34932120
- bmp15 (bone morphogenetic protein 15): (Adult, RNA in situ) PMID:28856758
- gsdf (gonadal somatic cell derived factor): (Adult, RNA in situ) PMID:28856758; (Adult, RNA in situ) PMID:31399485
- pgr (progesterone receptor): (Adult, immunohistochemistry) PMID:19741205
- amh (anti-Mullerian hormone): (Adult, RNA in situ) PMID:31399485; (Adult, RNA in situ) PMID:28856758
- cyp19a1a (cytochrome P450 family 19 subfamily A member 1a): (Adult, RNA in situ) PMID:28856758; (Adult, RNA in situ) PMID:31399485; 1 more
